Organism: Homo sapiens
Source: miEAA, miRWalk GO mature

microRNAs (9):
- hsa-miR-18a-3p
- hsa-miR-93-5p
- hsa-miR-26a-5p
- hsa-miR-15a-5p
- hsa-miR-125b-5p
- hsa-miR-128-3p
- hsa-miR-16-5p
- hsa-miR-423-3p
- hsa-miR-375-3p

microRNA set: GO0006449 regulation of translational termination
